ZFP1 (ZFP1 zinc finger protein)
Homo sapiens, ChEA3 tissue library, heart

Content: genes co-expressed with the factor in samples of this tissue

Co-expressed genes (300):
ZNF45, ZNF420, ZNF879, INTS8, MYNN, ZNF285, ZNF461, CDC27, GLMN, PRIMPOL, HLTF, TSLIG2, METTL4, FAM76B, LTN1, ZNF2, ALKBH8, COP1, SNX4, ZNF221, ZNF182, MIER1, ZNF510, IFT74, SLC10A7,
LRRC34, NSMCE2, STRN3, MIOS, NEMP2, TRAPPC8, TRAPPC13, CEP44, MAP4K3, ZNF846, CBLL1, ZNF235, THUMPD2, CHM, CNOT6, ZNF354C, GTF3C3, DCLRE1C, ZFP69, PPWD1, ZFP82, PACRGL, RNASEH2B, FAM114A2, DMC1,
CYP7B1, BTBD8, AC084219.2, ZNF229, ZNF418, GPRASP3, DNAJC24, UPF2, ELP3, GDPD1, GTPBP10, LEMD3, ZNF654, RIT1, ZNF143, FRRS1, RIOK2, DHX40, HFM1, TDRD3, ZFAND4, STAG1, DNAAF11, CEP70, LCA5,
CDKN2AIP, POLE2, SMC6, NSL1, HEATR5B, ZNF222, EXOC2, CCNE2, PUS10, COG2, MTM1, CEP290, CTD-2192J16.17, ZFP14, ZNF33B, CSNK1G3, RSBN1, RAD17, GDAP1, ZNF223, ZNF782, UTP15, B3GALNT2, HELQ, PPP1R21,
TAF2, RLF, RABEP1, ZBTB14, COPS2, ZNF569, TCEANC, ZNF234, ZNF700, ZNF250, AGPS, PMS1, RNGTT, IMPACT, NUP88, HECTD2, MIER3, MED23, UBR1, TTC12, PEX3, ZNF570, MSH3, NEK11, U2SURP,
RBBP5, MBIP, ENOX1, OTUD6B, ZNF670, TANK, POLR1B, IKZF2, CSDE1, GEMIN5, FBXO28, IFT54, PIGF, TTC21B, CDKN3, ZNF18, SCFD1, RECQL, SLF1, SLC4A1AP, GABPB1, KRABD4, EEIG2, PAN3, SUPT20H,
PRPF39, SLC12A2, TBC1D31, HBS1L, TPP2, ZNF135, HCFC2, BIVM-ERCC5, MSL3, RAD51C, MLH1, MSANTD2, CENPI, ODR4, FAM204A, ANGEL2, RBM34, UBR2, FAM13C, UBE2K, SMG8, KMT5B, TFAM, SUCO, THSD7B,
CCDC47, CCDC62, HDAC8, FAM13B, ZNF225, RSPRY1, PARN, RMP64, VPS50, WASHC3, RPS6KC1, UBA3, USP48, EXOC5, SKIC3, DENND6A, ARFIP1, ZNF224, STYX, CHURC1, ZNF530, ZNF233, USP45, PLRG1, SNIP1,
ZSCAN20, ZMYM4, TTC13, NHEJ1, COG3, DNAJC13, SLC35A1, CCNC, PTBP2, C1orf54, INTS14, POT1, INTS9, NFKB1, ZNF14, ZRANB3, BBS9, CNTRL, FSAF1, LNPK, ANKRD26, CAPN14, RUFY2, PRPF4, PARP11,
FSD1L, USP16, TM9SF3, TUBGCP5, LIN9, THYN1, SASS6, ZNF34, ZNF780A, PAPOLG, SLC25A32, IPO8, AIMP1, EFHB, VBP1, RELCH, CTR9, ETAA1, ATRX, CNTLN, RCBTB1, CFAP161, CEP19, PIBF1, CCDC88A,
KLHL27, MYRIP, TXNRD3, PDS5B, PTCD3, ZNF146, ZNF426, EAF2, RNFT1, ZNF184, BBS7, SOS1, SPEF2, WDR75, PLS1, TSNAXIP1, DCAF10, MCM9, KLF12, TENT2, DOP1A, TTC21A, SPICE1, CADPS2, PPP4R1L,
CANX, FCRL1, NUDT6, PMS2, SPIN2B, ZNF326, PDIK1L, MAK16, SMAD5, ZIM2, CNOT10, HHAT, SCAF11, TCF12, NOL8, NUP58, NCBP1, TASOR, TRUB1, PIWIL4, AP3B1, THOC1, PIK3C3, TMTC3, USP25
